# clathrin-coated vesicle membrane

Organism: Homo sapiens
Source: Harmonizome dataset COMPARTMENTS Text-mining Protein Localization Evidence Scores
Set type: cellular component
Association: protein-cellular component associations from automated text-mining of biomedical literature
Measurement: association by text-mining

The lipid bilayer surrounding a clathrin-coated vesicle. (Gene Ontology, GO_0030665)

Genes (256):
MYO1G, AKAP13, ARHGAP45, HAS1, KRT38, HLA-A, SYP, KRT37, SNAP91, AP1M2, KRT36, AP2M1, VAPA, AP2B1, SYT1, STON2, SYN1, SYNPR, ADORA3, DNAJC6, ARHGAP23, RAB3A, HLA-C, ARHGAP20, ARHGAP25,
ARHGAP12, ARHGAP19, UGT2B17, ARHGAP22, SUPT20H, ARHGAP9, PRDM11, EPS15, ATP6AP1, SRGAP1, ARHGAP6, ARHGAP26, MGAM, GMIP, TF, A2M, CORO7, HIP1, RCAN1, AMPH, NAV2, ZNRF2, CHN1, SLC30A3, ST8SIA5,
ARHGAP27, ABCA7, AP1G1, PACSIN3, GAK, SRGAP3, ARF1, ZNRF1, ARHGAP15, ARHGAP24, EPN1, SYT2, HSPA8, ARHGAP17, IGLV1-50, AP3B2, ARHGAP5, NSF, RHOU, TFAP2A, DHX9, TGOLN2, AAK1, ARHGAP4, SV2A,
HAL, PIK3R1, RAP2B, PIK3R2, SLC32A1, SSR1, SAR1A, ARF3, RAB1B, TFRC, MAFG, HBA1, RAB3C, HBA2, AP1B1, CST3, SYN3, ARHGAP10, MIDN, CD4, STARD8, CHN2, PGRMC1, TRAC, DAB2,
ARHGAP21, RAB3D, ABCB11, SLC18A3, RAB15, LDLRAP1, DHX36, GLB1, GSTA2, HSPA4, ERVW-1, SLC9B2, SNAPIN, CSTA, ST8SIA6, RACGAP1, RBBP7, KLB, DENND1A, VAMP1, CERS2, KRT32, RABEP1, ABAT, SCNN1G,
KRT35, NECAP1, SNAP25, SYNJ1, KIF13A, GSTA3, GSTA4, SYN2, GSTA1, PDGFB, GSTM1, TXNDC17, TPRG1L, ARHGAP18, SIGLEC7, LY9, DDX56, SSR2, PRB3, PDCD6IP, GP2, UTY, AP1AR, ADORA2B, MAFF,
SRC, RAB12, FURIN, SPAM1, SYNRG, VAMP2, GCM2, TSPAN7, RAB5A, CDKN2A, ST8SIA4, ULBP2, DNAH8, SH3GL2, SYBU, KRT75, RD3, SLC6A4, DNM3, HPCA, BOLL, BCL2A1, ADRB2, MAF, HYAL1,
SLC2A8, NTS, ARRB1, SOS1, TRPV4, SYPL1, KRT31, AQP6, GAD2, STX6, DDX1, CTSH, PIP5K1C, SLC2A12, DNM1, NTSR1, SLC17A7, CDK20, CD207, C19orf48P, CD80, AP1M1, PPAN, TECR, PIP4K2A,
GADD45A, GSAP, DVL2, HLA-DQB1, ARHGAP1, MAFB, PCLO, NEUROG1, RPS13, ITGA2, RTN1, CABIN1, SPINT1, ST8SIA2, TFIP11, KRT83, NDN, ALB, HLA-DRB1, CAT, GLA, DRD3, OSGEP, DRD4, CYP1A2,
ARF5, ARF4, HPD, GGA3, CTSL, HLA-B, NT5C1A, DDIT3, KCNJ4, GCDH, PICALM, TARP, FYB1, IL4R, CD19, CTSB, HIP1R, SLPI, PER3, IL2, FIG4, ARF6, M6PR, SH2D1A, PCSK6,
MSMB, C4A, HCFC1, SORL1, AMPD2, KCNJ3
